microRNA set: positive regulation of DNA biosynthetic process
Species: Homo sapiens
Database: miEAA, miRPathDB GO Biological process mature

microRNAs (11):
hsa-miR-378a-3p, hsa-miR-152-3p, hsa-miR-451a, hsa-miR-214-3p, hsa-miR-148a-3p, hsa-miR-101-3p, hsa-miR-199a-3p, hsa-miR-550a-3p, hsa-miR-186-5p, hsa-miR-130a-3p, hsa-miR-135a-5p
